Organism: Homo sapiens
Source: Enrichr library Rare Diseases AutoRIF Gene Lists
Set type: genes associated with a disease
Resource: https://amp.pharm.mssm.edu/geneshot/

Genes (11):
AIRE, CD33, CHIA, G6PD, GOT1, HK1, MAL, OLAH, PSAP, PTER, PTPN22

Set: Chromosome 10 trisomy 10p
